Organism: Dictyostelium discoideum
Source: Gene Ontology annotations
Aspect: molecular function
Evidence codes: IBA biological aspect of ancestor; IDA direct assay

Genes annotated directly (2):
- DDB_G0286993 (hypothetical protein): enables, IBA
- mipp1: enables, IDA PMID:8530362; IBA

GO term: inositol hexakisphosphate phosphatase activity
Catalysis of the reaction: myo-inositol hexakisphosphate + H2O = myo-inositol pentakisphosphate + phosphate.
Identifier: GO:0004446
Parent terms: is a inositol phosphate phosphatase activity
Child terms with annotated genes: inositol hexakisphosphate 3-phosphatase activity (1)
